Organism: Caenorhabditis elegans
Source: Alliance of Genome Resources curated wild-type expression

Genes expressed here (2):
- egl-18 (Putative transcription factor egl-18): (Nematoda Life Stage, in situ reporter) PMID:11532911
- elt-6 (Transcription factor elt-6): (Nematoda Life Stage, in situ reporter) PMID:11532911

Structure: ABarappapp
embryonic cell
Identifier: WBbt:0005871
Parent terms: is a embryonic cell
